PPARG (peroxisome proliferator activated receptor gamma)
Homo sapiens, TransmiR v3, ChIP-seq

Level 1: binding at a predicted promoter (271):
hsa-let-7c, hsa-let-7g, hsa-mir-10393, hsa-mir-10396a, hsa-mir-103a-2, hsa-mir-10526, hsa-mir-107, hsa-mir-1180, hsa-mir-1182, hsa-mir-12122, hsa-mir-12131, hsa-mir-12133, hsa-mir-12136, hsa-mir-1225, hsa-mir-1229, hsa-mir-1249, hsa-mir-1250, hsa-mir-1255b-2, hsa-mir-1258, hsa-mir-125b-1, hsa-mir-125b-2, hsa-mir-1260b, hsa-mir-1278, hsa-mir-1284, hsa-mir-1293,
hsa-mir-1302-10, hsa-mir-1302-3, hsa-mir-1302-5, hsa-mir-1304, hsa-mir-1305, hsa-mir-148a, hsa-mir-149, hsa-mir-150, hsa-mir-181c, hsa-mir-181d, hsa-mir-1843, hsa-mir-1908, hsa-mir-195, hsa-mir-1976, hsa-mir-211, hsa-mir-218-2, hsa-mir-2278, hsa-mir-2355, hsa-mir-23b, hsa-mir-24-1, hsa-mir-26a-2, hsa-mir-27b, hsa-mir-2861, hsa-mir-29b-2, hsa-mir-29c,
hsa-mir-301a, hsa-mir-30c-1, hsa-mir-30c-2, hsa-mir-30e, hsa-mir-3115, hsa-mir-3122, hsa-mir-3128, hsa-mir-3133, hsa-mir-3134, hsa-mir-3145, hsa-mir-3150a, hsa-mir-3150b, hsa-mir-3155a, hsa-mir-3155b, hsa-mir-3163, hsa-mir-3179-1, hsa-mir-3179-2, hsa-mir-3179-3, hsa-mir-3179-4, hsa-mir-3180-1, hsa-mir-3180-2, hsa-mir-3180-3, hsa-mir-3180-4, hsa-mir-3180-5, hsa-mir-3183,
hsa-mir-3193, hsa-mir-3196, hsa-mir-3198-2, hsa-mir-3202-2, hsa-mir-338, hsa-mir-33b, hsa-mir-34a, hsa-mir-3605, hsa-mir-3614, hsa-mir-3619, hsa-mir-3648-2, hsa-mir-3649, hsa-mir-3660, hsa-mir-3666, hsa-mir-3668, hsa-mir-3680-2, hsa-mir-3688-2, hsa-mir-3714, hsa-mir-375, hsa-mir-378h, hsa-mir-3907, hsa-mir-3915, hsa-mir-3919, hsa-mir-3924, hsa-mir-3944,
hsa-mir-3945, hsa-mir-3960, hsa-mir-3972, hsa-mir-3973, hsa-mir-423, hsa-mir-4256, hsa-mir-4279, hsa-mir-4422, hsa-mir-4433a, hsa-mir-4433b, hsa-mir-4435-1, hsa-mir-4436b-1, hsa-mir-4488, hsa-mir-4504, hsa-mir-450a-1, hsa-mir-450a-2, hsa-mir-450b, hsa-mir-4517, hsa-mir-4521, hsa-mir-4530, hsa-mir-454, hsa-mir-4635, hsa-mir-4638, hsa-mir-4639, hsa-mir-4640,
hsa-mir-4648, hsa-mir-4662a, hsa-mir-4663, hsa-mir-4667, hsa-mir-4669, hsa-mir-4672, hsa-mir-4673, hsa-mir-4674, hsa-mir-4696, hsa-mir-4698, hsa-mir-4701, hsa-mir-4706, hsa-mir-4708, hsa-mir-4722, hsa-mir-4726, hsa-mir-4729, hsa-mir-4734, hsa-mir-4740, hsa-mir-4746, hsa-mir-4753, hsa-mir-4756, hsa-mir-4761, hsa-mir-4776-1, hsa-mir-4785, hsa-mir-4789,
hsa-mir-4793, hsa-mir-4796, hsa-mir-4802, hsa-mir-497, hsa-mir-4999, hsa-mir-5006, hsa-mir-504, hsa-mir-5087, hsa-mir-5093, hsa-mir-5188, hsa-mir-5191, hsa-mir-542, hsa-mir-548as, hsa-mir-548aw, hsa-mir-548d-2, hsa-mir-548f-3, hsa-mir-548f-5, hsa-mir-548j, hsa-mir-548q, hsa-mir-549a, hsa-mir-550b-1, hsa-mir-554, hsa-mir-5584, hsa-mir-563, hsa-mir-568,
hsa-mir-5688, hsa-mir-5689, hsa-mir-585, hsa-mir-600, hsa-mir-601, hsa-mir-603, hsa-mir-606, hsa-mir-6076, hsa-mir-6077, hsa-mir-608, hsa-mir-6081, hsa-mir-6089-1, hsa-mir-612, hsa-mir-6125, hsa-mir-613, hsa-mir-615, hsa-mir-616, hsa-mir-617, hsa-mir-618, hsa-mir-620, hsa-mir-621, hsa-mir-623, hsa-mir-627, hsa-mir-634, hsa-mir-639,
hsa-mir-641, hsa-mir-642a, hsa-mir-643, hsa-mir-644a, hsa-mir-6499, hsa-mir-6504, hsa-mir-6511a-2, hsa-mir-6529, hsa-mir-657, hsa-mir-661, hsa-mir-663a, hsa-mir-6715a, hsa-mir-6717, hsa-mir-6724-3, hsa-mir-6726, hsa-mir-6728, hsa-mir-6730, hsa-mir-6732, hsa-mir-6738, hsa-mir-6745, hsa-mir-6747, hsa-mir-6754, hsa-mir-6756, hsa-mir-6762, hsa-mir-6769a,
hsa-mir-6770-2, hsa-mir-6772, hsa-mir-6773, hsa-mir-6775, hsa-mir-6776, hsa-mir-6777, hsa-mir-6778, hsa-mir-6780a, hsa-mir-6782, hsa-mir-6799, hsa-mir-6801, hsa-mir-6812, hsa-mir-6815, hsa-mir-6821, hsa-mir-6829, hsa-mir-6835, hsa-mir-6836, hsa-mir-6843, hsa-mir-6853, hsa-mir-6859-2, hsa-mir-6860, hsa-mir-6877, hsa-mir-6883, hsa-mir-6893, hsa-mir-7-3,
hsa-mir-7109, hsa-mir-7150, hsa-mir-7161, hsa-mir-759, hsa-mir-7854, hsa-mir-7973-2, hsa-mir-7978, hsa-mir-8059, hsa-mir-8073, hsa-mir-8079, hsa-mir-8085, hsa-mir-8086, hsa-mir-8087, hsa-mir-8089, hsa-mir-874, hsa-mir-885, hsa-mir-887, hsa-mir-9898, hsa-mir-9902-1, hsa-mir-9986, hsa-mir-99a

Level 2: binding at a promoter supported by high-throughput data (90):
- hsa-let-7a-2
- hsa-let-7a-3
- hsa-let-7b
- hsa-let-7i
- hsa-mir-100
- hsa-mir-101-2
- hsa-mir-1183
- hsa-mir-1231
- hsa-mir-1236
- hsa-mir-1303
- hsa-mir-1469
- hsa-mir-194-1
- hsa-mir-196b
- hsa-mir-21
- hsa-mir-2110
- hsa-mir-215
- hsa-mir-30b
- hsa-mir-30d
- hsa-mir-3126
- hsa-mir-3129
- hsa-mir-3160-1
- hsa-mir-3173
- hsa-mir-3175
- hsa-mir-3662
- hsa-mir-3680-1
- hsa-mir-4258
- hsa-mir-4263
- hsa-mir-4300
- hsa-mir-4438
- hsa-mir-4444-1
- hsa-mir-4448
- hsa-mir-4451
- hsa-mir-4452
- hsa-mir-4461
- hsa-mir-4485
- hsa-mir-4496
- hsa-mir-4498
- hsa-mir-449a
- hsa-mir-449b
- hsa-mir-449c
- hsa-mir-4506
- hsa-mir-4515
- hsa-mir-4518
- hsa-mir-4523
- hsa-mir-4642
- hsa-mir-4727
- hsa-mir-4763
- hsa-mir-4779
- hsa-mir-5009
- hsa-mir-5089
- hsa-mir-5091
- hsa-mir-5094
- hsa-mir-5187
- hsa-mir-5193
- hsa-mir-548bb
- hsa-mir-548p
- hsa-mir-548s
- hsa-mir-555
- hsa-mir-559
- hsa-mir-5692b
- hsa-mir-5697
- hsa-mir-5702
- hsa-mir-582
- hsa-mir-591
- hsa-mir-6511a-1
- hsa-mir-6511b-1
- hsa-mir-6511b-2
- hsa-mir-6512
- hsa-mir-6516
- hsa-mir-6735
- hsa-mir-6749
- hsa-mir-6750
- hsa-mir-6757
- hsa-mir-6770-1
- hsa-mir-6770-3
- hsa-mir-6797
- hsa-mir-6822
- hsa-mir-6827
- hsa-mir-6831
- hsa-mir-6840
- hsa-mir-6859-3
- hsa-mir-761
- hsa-mir-762
- hsa-mir-7641-2
- hsa-mir-769
- hsa-mir-7705
- hsa-mir-7850
- hsa-mir-7856
- hsa-mir-877
- hsa-mir-933
